Organism: Homo sapiens
Source: Enrichr library PFOCR Pathways 2023
Set type: genes read from a pathway figure of a published paper
Resource: https://pfocr.wikipathways.org/

Genes (12):
BMP6 EPO FURIN GDF15 HAMP IL6R SMAD1 SMAD4 SMAD5 STAT3 TFR2 TMPRSS6

Gene list: PMC4008387 F2
Study: PMC4008387
